# adult liver

Organism: Homo sapiens
Source: Enrichr library Tissue Protein Expression from Human Proteome Map
Set type: proteins with high abundance in a cell line or tissue by mass spectrometry
Resource: http://www.humanproteomemap.org/index.php

Genes (301):
P2RX5, C9orf152, BAHCC1, APOBEC3H, ACOT12, G6PC1, LRRC3B, CACNA2D3, RORC, ADGRG6, HMGCR, MCRIP2, MLXIPL, TDO2, CCDC83, ARL13B, OR10Z1, RASGEF1A, CDO1, SEMA3E, CCKBR, CYP2F1, NHLRC1, ZNF623, TMEM59L,
CCRL2, AQP9, PXDC1, RAPGEFL1, ADGRG7, KLHL25, PRSS44P, AWAT1, PLCH2, CHRNA2, BHLHA9, ADAM23, FAM217A, RSPH10B2, BEST2, GBX2, OTUD7A, PRDM9, CDH12, IP6K3, RFPL2, KRTAP3-2, SEC22C, LRRC28, SLCO6A1,
KRTAP13-1, ABHD3, THSD7B, SLC35B1, MINAR1, PHOSPHO2-KLHL23, SV2C, CNGA1, GEN1, ATAT1, FAM193B, CYP2R1, CIDEB, DUSP8, TNFSF15, PNPLA5, MGAT5B, PLA2G12B, SLC35D1, SLCO1B7, TNF, ARHGDIG, AASDH, FUOM, CSAG2,
PCDHAC2, ASGR2, IL12A, ARL4C, MREG, CPLANE2, TMEM185B, HAMP, HOXA2, TM6SF2, PTGER2, DEDD2, LHFPL4, GLTPD2, GJB1, EFCAB6, CRYGS, ADAM29, KRTAP11-1, C10orf67, HNF1A, GIPR, CIMIP1, COL11A2, DGKD,
CCND1, NAPEPLD, AGMO, OR5M9, CCDC89, NPHP4, ADAM22, RBP3, PUS3, MXD1, MUSK, GOLT1A, SERTAD2, IL38, OR4F6, ERI2, ENTPD8, FIGN, GBX1, MAS1L, SLC10A1, PDX1, GDF6, ZNF71, RHOXF2,
C2CD4B, UQCC6, KCNK7, FBXO16, OR2A1, NKX2-1, USP17L7, AGBL4, RTP3, SAMTOR, TRPM5, FGF16, CLEC2D, GCK, RDH5, VN1R4, LRP11, THAP10, CYP1A1, THAP8, SMPD5, LIPC, PRAMEF19, LRRN3, DSPP,
UBQLNL, SLC25A32, CLK2, BEST4, CDH7, SLC5A6, PSTK, ZNF277, ASB4, LOC648044, PPARGC1A, ZNF214, ZFP64, FITM1, NR5A2, AIRE, OR2A42, SLC6A1, OR5M11, PLAGL2, FUZ, DGCR6L, DUSP6, BRS3, SLC45A1,
EPHB6, SLC38A2, DCLRE1B, SBK1, SC5D, DUSP14, LCMT2, C6orf89, BARHL2, SLC22A7, SLC16A5, SPZ1, MLNR, INPP5E, ELOVL6, OR2A5, DCLRE1A, SLC44A5, SEC14L5, RSPH10B, FDXACB1, PRDM7, SPOP, WDR88, ESRRB,
NPFFR2, TP53, OVOS2P, DOLK, FZD9, KRTAP13-2, IQCJ-SCHIP1, TRNP1, GPR173, CMTM8, MTFR1, SLC22A9, DGCR6, OR10A7, ANKLE1, ANKDD1B, LOC100653251, ANKRD40, ALPK3, LRRC15, WNT7A, LRRC30, USP42, SLC38A3, RAET1E,
OR2A14, TMPRSS9, MPP4, RETREG1, OR4P4, NUDT13, SEBOX, SCHIP1, NGRN, ARL4A, TIGD3, PRTG, LRRC42, AHI1, RHOBTB3, ABHD4, CA5A, SRRM3, GUCA1B, E2F3, OVOS1P, SLC25A2, HPSE2, STOX1, HOXB2,
NAT2, NDST1, C16orf78, SDHAF3, DDIT4, AADACL3, LINC02914, CYP3A43, SLC22A1, SLCO1B1, RAB40C, ZSWIM3, HIC2, C2orf72, MATCAP1, CSAG3, CCNE1, ANKFN1, TMEM184B, CCSER2, ASB8, KLHL23, OIT3, JPH4, SLC7A14,
ANO1, PAQR9, CDIN1, TSTD2, ZNF548, MOG, SLC46A3, SLC7A3, PLCZ1, ZNF174, CXCL6, COQ4, OR9A2, NPFFR1, ADGRL4, CDH8, CERKL, NANOS1, CLEC12B, SLC13A5, LINGO4, SLC6A18, TIMM17A, PNRC1, G2E3,
GPR160
